# Posterior_arcade_cells, Embryos

Organism: Caenorhabditis elegans
Source: singleCellBase
Tissue: Embryos

Markers, PMID 31488706 (2):
inx-12, let-23

Papers: C. elegansA lineage-resolved molecular atlas of embryogenesis at single-cell resolution
